GO term: GTP binding
Organism: Arabidopsis thaliana
Source: Gene Ontology annotations
Aspect: molecular function
Evidence codes: IBA biological aspect of ancestor; IDA direct assay; IEA electronic annotation; ISS sequence or structural similarity; TAS traceable author statement
Binding to GTP, guanosine triphosphate.
Identifier: GO:0005525
Parent terms: is a guanyl ribonucleotide binding; is a purine ribonucleoside triphosphate binding; is a anion binding

Genes annotated directly (57):
- ARA-2 (Ras-related small GTP-binding family protein): enables, IDA PMID:8013629; IEA; IBA; ISS PMID:1748311
- ARA4 (P-loop containing nucleoside triphosphate hydrolases superfamily protein): enables, IDA PMID:8013629; IEA
- ARA7 (Ras-related small GTP-binding family protein): enables, IDA PMID:20833725; IEA
- ARAC5 (RAC-like GTP binding protein 5): enables, IDA PMID:17218277; TAS PMID:9349271; IEA; IBA
- ARF1: enables, TAS PMID:15723828; IEA; IBA; ISS PMID:15723828
- ARF1A1C (Ras-related small GTP-binding family protein): enables, TAS PMID:15723828; IEA; IBA; ISS PMID:15723828
- ARFA1B (ADP-ribosylation factor A1B): enables, TAS PMID:15723828; IEA; ISS PMID:15723828
- ARFA1D (Ras-related small GTP-binding family protein): enables, TAS PMID:15723828; IEA; IBA; ISS PMID:15723828
- ARFA1E (ADP-ribosylation factor A1E): enables, TAS PMID:15723828; IEA; IBA; ISS PMID:15723828
- ARFA1F (ADP-ribosylation factor A1F): enables, TAS PMID:15723828; IEA; ISS PMID:15723828
- ARFB1A (ADP-ribosylation factor B1A): enables, IEA; IBA; ISS PMID:12644670
- ARFB1B (ADP-ribosylation factor B1B): enables, IEA; IBA; ISS PMID:12644670
- ARFB1C (ADP-ribosylation factor B1C): enables, IEA; IBA; ISS PMID:12644670
- ARFC1 (ADP-ribosylation factor C1): enables, IEA; IBA; ISS PMID:12644670
- ARFD1A (ADP-ribosylation factor D1A): enables, IEA; IBA; ISS PMID:12644670
- ARFD1B (ADP-ribosylation factor D1B): enables, IEA; IBA; ISS PMID:12644670
- ARLA1A (ADP-ribosylation factor-like A1A): enables, IEA; ISS PMID:12644670
- ARLA1B (ADP-ribosylation factor-like A1B): enables, IEA; ISS PMID:12644670
- ARLA1C (ADP-ribosylation factor-like A1C): enables, IEA; ISS PMID:12644670
- ARLA1D (ADP-ribosylation factor-like A1D): enables, IEA; ISS PMID:12644670
- AT1G10300 (Nucleolar GTP-binding protein): enables, IDA PMID:28835689; IEA
- AT1G30580 (GTP binding protein): enables, IDA PMID:26912459; IEA
- AT1G72660 (P-loop containing nucleoside triphosphate hydrolases superfamily protein): enables, IDA PMID:19460440; IEA; IBA
- AT4G39520 (GTP-binding protein-like protein): enables, IDA PMID:19460440; IEA; IBA
- DRG1 (developmentally regulated G-protein 1): enables, IDA PMID:19460440; IEA; IBA
- FTSZ1-1 (homolog of bacterial cytokinesis Z-ring protein FTSZ 1-1): enables, IDA PMID:20421292; IEA
- FTSZ2-1 (Tubulin/FtsZ family protein): enables, IDA PMID:20421292; IEA
- FTSZ2-2 (Tubulin/FtsZ family protein): enables, IEA; ISS
- GB1 (GTP-binding protein 1): enables, IDA PMID:8843944; IEA; ISS PMID:12644670
- GB2 (GTP-binding 2): enables, IDA PMID:8843944; IEA; IBA
- GG1 (Ggamma-subunit 1): enables, ISS PMID:11121078
- GP ALPHA 1 (G protein alpha subunit 1): enables, IDA PMID:17951432; IDA PMID:22232549
- GTG1 (GPCR-type G protein 1): enables, IDA PMID:19135895
- GTG2 (GPCR-type G protein 2): enables, IDA PMID:19135895
- NIG (NSP (nuclear shuttle protein)-interacting GTPase): enables, IDA PMID:18489709
- RAB6A (Ras-related small GTP-binding family protein): enables, IDA PMID:19454595; IDA PMID:8159788; IEA
- RABA1b (RAB GTPase homolog A1B): enables, IDA PMID:8843944; IEA
- RABE1c (RAB GTPase homolog 8A): enables, IEA; ISS PMID:1748311
- RABG3B (RAB GTPase homolog G3B): enables, IEA; ISS PMID:9369203
- RAC10 (RAC-like 10): enables, TAS PMID:9349271; IEA; IBA
- RAC3 (RAC-like 3): enables, IDA PMID:27789389; IEA; IBA
- RAN-1 (RAS-related nuclear protein-1): enables, IEA; ISS PMID:9025305
- RAN2 (RAS-related GTP-binding nuclear protein 2): enables, IEA; ISS PMID:9025305
- RAN3 (RAN GTPase 3): enables, IEA; ISS PMID:9025305
- RHA1: enables, IEA; ISS PMID:1844882
- RHD3 (Root hair defective 3 GTP-binding protein (RHD3)): enables, IEA; ISS PMID:12068108
- ROP1 (RHO-related protein from plants 1): enables, IEA; IBA; ISS PMID:9765526
- ROP2 (RHO-related protein from plants 2): enables, IEA; IBA; ISS PMID:9349271
- SAR1B (secretion-associated RAS 1B): enables, IEA; ISS PMID:12644670; ISS PMID:9159953
- SAR2 (secretion-associated RAS super family 2): enables, IEA; ISS PMID:12644670
- SARA1A (secretion-associated RAS super family 1): enables, IEA; ISS PMID:12644670
- TOC33 (translocon at the outer envelope membrane of chloroplasts 33): enables, IDA PMID:12782294; IEA
- TOC34 (translocon at the outer envelope membrane of chloroplasts 34): enables, TAS PMID:9099756; IEA
- TTN5 (ADP-ribosylation factor family protein): enables, IEA; IBA; ISS PMID:12644670
- XLG1 (extra-large G-protein 1): enables, IDA PMID:10394945; IDA PMID:22232549; IEA
- XLG2 (extra-large GTP-binding protein 2): enables, IDA PMID:22232549
- XLG3 (extra-large GTP-binding protein 3): enables, IDA PMID:22232549; IEA

Genes annotated directly: enables, IEA; IBA (54):
ARAC1, ARAC9, ARF3, ArRABA1h, AT1G03830, AT1G07615, AT2G38840, AT4G08190, AT5G46070, EMB269, GCP2, MIRO1, MIRO2, MIRO3, RA-5, RAB11c, RAB1A, RAB1C, RABA1e, RABA1f, RABA1g, RABA1i, RABA2b, RABA2c, RABA2D,
RABA3, RABA4a, RABA4B, RABA4C, RABA4D, RABA4E, RABB1a, RABB1C, RAC2, RAC6, ROP10, ROP9, SGP2, TUA1, TUA2, TUA3, TUA4, TUA5, TUA6, TUB1, TUB2, TUB3, TUB4, TUB5, TUB6,
TUB7, TUB8, TUB9, TUBG1

Genes annotated directly: enables, IEA (146):
- AT4G15810 (P-loop containing nucleoside triphosphate hydrolases superfamily protein)
- ATFP8 (Ras-related small GTP-binding family protein)
- ADSS (adenylosuccinate synthase)
- RABE1b (RAB GTPase homolog E1B)
- AT5G47260 (putative disease resistance protein)
- DL1C (DYNAMIN-like 1C)
- ADL6 (dynamin-like protein 6)
- RABG1 (RAB GTPase homolog G1)
- CPFTSY (signal recognition particle receptor protein, chloroplast (FTSY))
- AT4G10650 (P-loop containing nucleoside triphosphate hydrolases superfamily protein)
- RABE1e (RAB GTPase homolog E1E)
- RABA1d (RAB GTPase homolog A1D)
- ARA6 (Ras-related small GTP-binding family protein)
- ATHSRP54A (signal recognition particle 54 kDa subunit)
- RABG3c (RAB GTPase homolog G3C)
- EMB3129 (GTP-binding family protein)
- SCO1 (Translation elongation factor EFG/EF2 protein)
- PP2-A3 (phloem protein 2-A3)
- RABC2A (RAB GTPase homolog C2A)
- AT1G78010 (tRNA modification GTPase)
- AT5G39960 (GTP-binding protein)
- RABG3E (RAB GTPase homolog G3E)
- RABA5d (RAB GTPase homolog A5D)
- AT1G67460 (Minichromosome maintenance (MCM2/3/5) family protein)
- AT3G12915 (Ribosomal protein S5/Elongation factor G/III/V family protein)
- RABA1c (RAB GTPase homolog A1C)
- AT4G13030 (P-loop containing nucleoside triphosphate hydrolases superfamily protein)
- RABH1a (RAB GTPase homolog H1A)
- AT2G41670 (P-loop containing nucleoside triphosphate hydrolases superfamily protein)
- AT5G57960 (GTP-binding protein, HflX)
- DL1 (dynamin-like protein)
- TOC120 (translocon outer complex protein 120)
- RAB7B (RAB GTPase homolog G3F)
- AT5G25230 (Ribosomal protein S5/Elongation factor G/III/V family protein)
- DRP4C (Dynamin related protein 4C)
- AT1G33890 (Avirulence induced gene (AIG1) family protein)
- AT1G18070 (Translation elongation factor EF1A/initiation factor IF2gamma family protein)
- TOC159 (translocon at the outer envelope membrane of chloroplasts 159)
- AT5G66970 (P-loop containing nucleoside triphosphate hydrolases superfamily protein)
- AT1G21160 (eukaryotic translation initiation factor 2 (eIF-2) family protein)
- AT1G33870 (P-loop containing nucleoside triphosphate hydrolases superfamily protein)
- EMB2785 (elongation factor family protein)
- AT1G07920 (GTP binding Elongation factor Tu family protein)
- AT5G05670 (signal recognition particle binding protein)
- AT3G55590 (Glucose-1-phosphate adenylyltransferase family protein)
- RABA6a (RAB GTPase homolog A6A)
- AT1G76820 (eukaryotic translation initiation factor 2 (eIF-2) family protein)
- AT4G09950 (P-loop containing nucleoside triphosphate hydrolases superfamily protein)
- RAB7A (RAB GTPase homolog 7A)
- NOA1 (P-loop containing nucleoside triphosphate hydrolases superfamily protein)
- Toc90 (Avirulence induced gene (AIG1) family protein)
- AT4G02930 (GTP binding Elongation factor Tu family protein)
- RABA5E (Rab GTPase-like A5A protein)
- AT2G18720 (Translation elongation factor EF1A/initiation factor IF2gamma family protein)
- AT1G56050 (GTP-binding protein-like protein)
- emb2738 (GTP-binding family protein)
- SVR3 (elongation factor family protein)
- emb1688 (Minichromosome maintenance (MCM2/3/5) family protein)
- AT5G58370 (P-loop containing nucleoside triphosphate hydrolases superfamily protein)
- AtNug2 (GTP-binding family protein)
- CPSRP54 (chloroplast signal recognition particle 54 kDa subunit)
- AT1G06720 (P-loop containing nucleoside triphosphate hydrolases superfamily protein)
- FUG1 (Translation initiation factor 2, small GTP-binding protein)
- LOS1 (Ribosomal protein S5/Elongation factor G/III/V family protein)
- BPG2 (P-loop containing nucleoside triphosphate hydrolases superfamily protein)
- AT5G49500 (Signal recognition particle, SRP54 subunit protein)
- AT4G09930 (Avirulence induced gene (AIG1) family protein)
- AT5G60390 (GTP binding Elongation factor Tu family protein)
- EMB2001 (P-loop containing nucleoside triphosphate hydrolases superfamily protein)
- CYT1 (Glucose-1-phosphate adenylyltransferase family protein)
- AT1G02620 (Ras-related small GTP-binding family protein)
- AT2G27700 (eukaryotic translation initiation factor 2 family protein / eIF-2 family protein)
- SGP1 (Ras-related small GTP-binding family protein)
- AT1G33910 (P-loop containing nucleoside triphosphate hydrolases superfamily protein)
- AT1G33970 (P-loop containing nucleoside triphosphate hydrolases superfamily protein)
- DL1B (DYNAMIN-like 1B)
- AT1G33930 (P-loop containing nucleoside triphosphate hydrolases superfamily protein)
- AT5G66470 (GTP-binding protein Era-like protein)
- AT4G10620 (P-loop containing nucleoside triphosphate hydrolases superfamily protein)
- AT4G11160 (Translation initiation factor 2, small GTP-binding protein)
- RABH1c (RAB GTPase homolog H1C)
- DRP3B (dynamin related protein)
- RABA5b (RAB GTPase homolog A5B)
- AT5G08650 (Small GTP-binding protein)
- AT1G33900 (P-loop containing nucleoside triphosphate hydrolases superfamily protein)
- RABG3A (RAB GTPase homolog G3A)
- AT4G12790 (P-loop containing nucleoside triphosphate hydrolases superfamily protein)
- DRP3A (dynamin-related protein 3A)
- AT1G48900 (Signal recognition particle, SRP54 subunit protein)
- RABA5a (RAB GTPase homolog A5A)
- AT1G30960 (GTP-binding family protein)
- LIP1
- AT2G27200 (P-loop containing nucleoside triphosphate hydrolases superfamily protein)
- DRP4A (Dynamin related protein 4A)
- NSN1 (GTP-binding family protein)
- DL1D (DYNAMIN-like 1D)
- AT5G11480 (P-loop containing nucleoside triphosphate hydrolases superfamily protein)
- AT5G65960 (GTP binding protein)
- AT1G07930 (GTP binding Elongation factor Tu family protein)
- AT5G09910 (Ras-related small GTP-binding family protein)
- AT1G50920 (Nucleolar GTP-binding protein)
- AT1G08410 (P-loop containing nucleoside triphosphate hydrolases superfamily protein)
- AT1G76720 (eukaryotic translation initiation factor 2 (eIF-2) family protein)
- AT2G34315 (avirulence induced family protein)
- TOC132 (multimeric translocon complex in the outer envelope membrane 132)
- RABH1e (RAB GTPase homolog H1E)
- AT4G09940 (P-loop containing nucleoside triphosphate hydrolases superfamily protein)
- AT1G33950 (Avirulence induced gene (AIG1) family protein)
- RABG3d (RAB GTPase homolog G3D)
- AT1G72960 (Root hair defective 3 GTP-binding protein (RHD3))
- AIG1 (P-loop containing nucleoside triphosphate hydrolases superfamily protein)
- AT1G33880 (Avirulence induced gene (AIG1) family protein)
- AT4G30600 (signal recognition particle receptor alpha subunit family protein)
- AT3G62560 (Ras-related small GTP-binding family protein)
- AT1G07940 (GTP binding Elongation factor Tu family protein)
- MEE5 (Ribosomal protein S5/Elongation factor G/III/V family protein)
- DRP5A (Dynamin related protein 5A)
- FZL (FZO-like protein)
- AT3G49725 (GTP-binding protein, HflX)
- ARC3 (GTP binding protein)
- AT3G22980 (Ribosomal protein S5/Elongation factor G/III/V family protein)
- EIF2 GAMMA (eukaryotic translation initiation factor 2 gamma subunit)
- AT4G30570 (Glucose-1-phosphate adenylyltransferase family protein)
- AT1G45332 (Translation elongation factor EFG/EF2 protein)
- AT5G59840 (Ras-related small GTP-binding family protein)
- RAB8C (RAB GTPase homolog 8C)
- RAB8 (RAB GTPase homolog 8)
- EHD1 (EPS15 homology domain 1)
- AT5G46025 (Ras-related small GTP-binding family protein)
- RL2 (Root hair defective 3 GTP-binding protein (RHD3))
- AT4G18330 (Translation elongation factor EF1A/initiation factor IF2gamma family protein)
- ARC5 (P-loop containing nucleoside triphosphate hydrolases superfamily protein)
- RAN4 (ras-related nuclear protein 4)
- DL1E (DYNAMIN-like 1E)
- AT5G39900 (Small GTP-binding protein)
- DL3 (dynamin-like 3)
- RABC2b (RAB GTPase homolog C2B)
- AT2G45030 (Translation elongation factor EFG/EF2 protein)
- EHD2 (EPS15 homology domain 2)
- RABH1d (RAB GTPase homolog H1D)
- AT1G76810 (eukaryotic translation initiation factor 2 (eIF-2) family protein)
- RABA6b (Rab GTPase-like A1I protein)
- PDE318 (P-loop containing nucleoside triphosphate hydrolases superfamily protein)
- AT1G33830 (P-loop containing nucleoside triphosphate hydrolases superfamily protein)
- RAB18
- AT4G03156 (small GTPase-like protein)
